# cerebellar cortex morphogenesis

Organism: Sus scrofa
Source: Gene Ontology annotations
Aspect: biological process
Evidence codes: IBA biological aspect of ancestor; IEA electronic annotation

The process in which the anatomical structure of the cranial nerves are generated and organized. The cerebellar cortex is a thin mantle of gray matter that covers the surface of each cerebral hemisphere. It has a characteristic morphology with convolutions (gyri) and crevices (sulci) that have specific functions. Six layers of nerve cells and the nerve pathways that connect them comprise the cerebellar cortex. Together, these regions are responsible for the processes of conscious thought, perception, emotion and memory as well as advanced motor function.

Genes annotated directly (1):
- TRNP1 (TMF1 regulated nuclear protein 1): involved in, IBA; IEA

Further genes annotated to more specific terms (9):
CEND1, COQ8B, DLL1, FAIM2, GRID2, KIF14, PROX1, WHRN, ZNF365

Identifier: GO:0021696
Parent terms: is a anatomical structure morphogenesis; part of cerebellum morphogenesis; part of cerebellar cortex development
Child terms with annotated genes: cerebellar granular layer morphogenesis (3); cerebellar molecular layer morphogenesis (2); cerebellar Purkinje cell layer morphogenesis (6); cerebellar cortex formation (6); cerebellar cortex structural organization (2)
